combined oxidative phosphorylation deficiency 21
Homo sapiens, Rat Genome Database disease ontology annotations

A combined oxidative phosphorylation deficiency characterized either by onset within the first months of life of severe hypotonia, failure to thrive, epilepsy, and early death or by onset after 6 months of life with a milder course and longer survival that has material basis in homozygous or compound heterozygous mutation in the TARS2 gene on chromosome 1q21.2.

Identifier: DOID:0111465
Synonyms: COMBINED OXIDATIVE PHOSPHORYLATION DEFECT TYPE 21; COXPD21
Parent terms: is a autosomal recessive disease; is a combined oxidative phosphorylation deficiency
Evidence codes: IAGP association of genotype and phenotype

Genes annotated directly (1):
- TARS2 (threonyl-tRNA synthetase 2, mitochondrial): IAGP from ClinVar; IAGP from OMIM; IAGP from ClinVar PMID:17576681; 2 more
